GO term: D-serine catabolic process
Species: Drosophila melanogaster
Database: Gene Ontology annotations
Description: The chemical reactions and pathways resulting in the breakdown of D-serine.
Identifier: GO:0036088
Synonyms: D-serine breakdown; D-serine catabolism; D-serine degradation
Parent terms: is a D-amino acid catabolic process
Aspect: biological process
Evidence codes: TAS traceable author statement

Genes annotated directly (2):
- Daao2 (D-amino acid oxidase 2): involved in, TAS PMID:31064979
- Daao1 (D-amino acid oxidase 1): involved in, TAS PMID:31064979
